# vascular endothelial cell response to fluid shear stress

Organism: Homo sapiens
Source: Gene Ontology annotations
Aspect: biological process
Evidence codes: IDA direct assay; IEA electronic annotation

Any response to fluid shear stress in a vascular endothelial cell.

Genes annotated directly (2):
- MIR92A1 (microRNA 92a-1): involved in, IDA (occurs in endothelial cell of umbilical vein) PMID:24255059
- SOCS5 (suppressor of cytokine signaling 5): involved in, IEA

Further genes annotated to more specific terms (26):
- ABL1 (ABL proto-oncogene 1, non-receptor tyrosine kinase)
- ADCY1 (adenylate cyclase 1)
- ADCY2 (adenylate cyclase 2)
- ADCY3 (adenylate cyclase 3)
- ADCY4 (adenylate cyclase 4)
- ADCY5 (adenylate cyclase 5)
- ADCY6 (adenylate cyclase 6)
- ADCY7 (adenylate cyclase 7)
- ADCY8 (adenylate cyclase 8)
- ADCY9 (adenylate cyclase 9)
- AKT1 (AKT serine/threonine kinase 1)
- CAPN2 (calpain 2)
- GNAS (GNAS complex locus)
- MTOR (mechanistic target of rapamycin kinase)
- PDPK1 (3-phosphoinositide dependent protein kinase 1)
- PKN2 (protein kinase N2)
- PPP2CA (protein phosphatase 2 catalytic subunit alpha)
- PRKACA (protein kinase cAMP-activated catalytic subunit alpha)
- PRKACB (protein kinase cAMP-activated catalytic subunit beta)
- PRKACG (protein kinase cAMP-activated catalytic subunit gamma)
- PRKAR1A (protein kinase cAMP-dependent type I regulatory subunit alpha)
- PRKAR1B (protein kinase cAMP-dependent type I regulatory subunit beta)
- PRKAR2A (protein kinase cAMP-dependent type II regulatory subunit alpha)
- PRKAR2B (protein kinase cAMP-dependent type II regulatory subunit beta)
- PTK2 (protein tyrosine kinase 2)
- PTPN1 (protein tyrosine phosphatase non-receptor type 1)

Identifier: GO:0097699
Synonyms: blood vessel endothelial cell response to fluid shear stress
Parent terms: is a cellular response to fluid shear stress
Child terms with annotated genes: vascular endothelial cell response to laminar fluid shear stress (22); vascular endothelial cell response to oscillatory fluid shear stress (5)
